# DBTRG-05MG

Organism: Homo sapiens
Source: Harmonizome dataset GDSC Cell Line Gene Expression Profiles
Set type: cell line
Association: gene-cell line associations by differential expression of gene across cell lines
Measurement: gene expression by microarray

High expression (106):
- CEND1 (cell cycle exit and neuronal differentiation 1)
- FLG (filaggrin)
- PAK3 (p21 (RAC1) activated kinase 3)
- SOX3 (SRY-box transcription factor 3)
- TNFSF4 (TNF superfamily member 4)
- RDH5 (retinol dehydrogenase 5)
- CNTNAP3B (contactin associated protein family member 3B)
- MFAP5 (microfibril associated protein 5)
- PDE1C (phosphodiesterase 1C)
- CHST3 (carbohydrate sulfotransferase 3)
- BBS10 (Bardet-Biedl syndrome 10)
- PIPOX (pipecolic acid and sarcosine oxidase)
- EFNB2 (ephrin B2)
- GTF2F2 (general transcription factor IIF subunit 2)
- SH3BGR (SH3 domain binding glutamate rich protein)
- NTRK2 (neurotrophic receptor tyrosine kinase 2)
- LRIG1 (leucine rich repeats and immunoglobulin like domains 1)
- CNIH3 (cornichon family AMPA receptor auxiliary protein 3)
- SBSPON (somatomedin B and thrombospondin type 1 domain containing)
- SH3PXD2A (SH3 and PX domains 2A)
- SLC12A4 (solute carrier family 12 member 4)
- SOD3 (superoxide dismutase 3)
- ECE1 (endothelin converting enzyme 1)
- PXN (paxillin)
- SLC5A3 (solute carrier family 5 member 3)
- KLHDC8A (kelch domain containing 8A)
- DIRAS3 (DIRAS family GTPase 3)
- MAP3K15 (mitogen-activated protein kinase kinase kinase 15)
- ZMAT3 (zinc finger matrin-type 3)
- DLG1 (discs large MAGUK scaffold protein 1)
- OGDHL (oxoglutarate dehydrogenase L)
- SPANXC (SPANX family member C)
- ADRA1B (adrenoceptor alpha 1B)
- PAQR3 (progestin and adipoQ receptor family member 3)
- MRPS6 (mitochondrial ribosomal protein S6)
- GNS (glucosamine (N-acetyl)-6-sulfatase)
- NOL6 (nucleolar protein 6)
- PYGB (glycogen phosphorylase B)
- SMS (spermine synthase)
- IDE (insulin degrading enzyme)
- NR2E1 (nuclear receptor subfamily 2 group E member 1)
- ISOC2 (isochorismatase domain containing 2)
- JPH2 (junctophilin 2)
- ABCA1 (ATP binding cassette subfamily A member 1)
- LUZP2 (leucine zipper protein 2)
- SLC4A7 (solute carrier family 4 member 7)
- ENTPD6 (ectonucleoside triphosphate diphosphohydrolase 6)
- SEPTIN11 (septin 11)
- SLC31A1 (solute carrier family 31 member 1)
- DCTN2 (dynactin subunit 2)
- HLCS (holocarboxylase synthetase)
- TOP1 (DNA topoisomerase I)
- TLE5 (TLE family member 5, transcriptional modulator)
- MARCHF1 (membrane associated ring-CH-type finger 1)
- ITGA7 (integrin subunit alpha 7)
- ITGBL1 (integrin subunit beta like 1)
- NECTIN3 (nectin cell adhesion molecule 3)
- GABBR2 (gamma-aminobutyric acid type B receptor subunit 2)
- AK1 (adenylate kinase 1)
- SHROOM2 (shroom family member 2)
- NRP1 (neuropilin 1)
- BCL2L1 (BCL2 like 1)
- NF2 (NF2, moesin-ezrin-radixin like (MERLIN) tumor suppressor)
- TACC1 (transforming acidic coiled-coil containing protein 1)
- PMEPA1 (prostate transmembrane protein, androgen induced 1)
- IQGAP1 (IQ motif containing GTPase activating protein 1)
- PRND (prion like protein doppel)
- CRYBA1 (crystallin beta A1)
- CAPRIN2 (caprin family member 2)
- SHB (SH2 domain containing adaptor protein B)
- PRODH (proline dehydrogenase 1)
- PKIG (cAMP-dependent protein kinase inhibitor gamma)
- FABP7 (fatty acid binding protein 7)
- WDR1 (WD repeat domain 1)
- PPARGC1A (PPARG coactivator 1 alpha)
- ZNF365 (zinc finger protein 365)
- SEC14L2 (SEC14 like lipid binding 2)
- CRAT (carnitine O-acetyltransferase)
- PTPRB (protein tyrosine phosphatase receptor type B)
- OSBPL3 (oxysterol binding protein like 3)
- FNDC4 (fibronectin type III domain containing 4)
- TGFA (transforming growth factor alpha)
- GPC4 (glypican 4)
- NDP (norrin cystine knot growth factor NDP)
- PORCN (porcupine O-acyltransferase)
- ADAMTS3 (ADAM metallopeptidase with thrombospondin type 1 motif 3)
- ASB1 (ankyrin repeat and SOCS box containing 1)
- USP46 (ubiquitin specific peptidase 46)
- DSTYK (dual serine/threonine and tyrosine protein kinase)
- APOBEC3C (apolipoprotein B mRNA editing enzyme catalytic subunit 3C)
- ATP5PF (ATP synthase peripheral stalk subunit F6)
- AP2B1 (adaptor related protein complex 2 subunit beta 1)
- PLXND1 (plexin D1)
- CUL4B (cullin 4B)
- GYS1 (glycogen synthase 1)
- SYNE1 (spectrin repeat containing nuclear envelope protein 1)
- AGK (acylglycerol kinase)
- HK1 (hexokinase 1)
- CAVIN3 (caveolae associated protein 3)
- GAS6 (growth arrest specific 6)
- EPHA2 (EPH receptor A2)
- MAP1B (microtubule associated protein 1B)
- IDS (iduronate 2-sulfatase)
- GRB10 (growth factor receptor bound protein 10)
- SERPINB8 (serpin family B member 8)
- UROS (uroporphyrinogen III synthase)

Low expression (165):
RPL30 HRK ADGRG2 SLC12A6 TEX12 RPL31 CEPT1 KCNMB3 NAP1L1 HSD17B6 AHR CNGA3 MSH4 MUC3B ATIC RPS27 UCK2 KRT31 CHL1 INPP4A CAMK1D SP4 IQCH NAT8 ABCE1
IER3 GEMIN6 CYP2C18 ACE2 IL21 NGDN MPHOSPH10 AQP4 CPSF6 LHPP UBA6 POLG2 SPATA7 LHX6 SENP7 CRYGA TSNAX NMD3 PTER CCT5 MYOM1 PHIP STRN KDM6A H3-3A
COLQ TRPC7 COMMD1 MEOX2 CYP2A7P1 PAX9 BAZ1A MUTYH FAM76A RPS15A RPS23 FOXE1 CHORDC1 PROP1 ELK4 RNF20 RPS18 UNC13A MOS PTPN2 YEATS4 LEFTY1 DGCR5 DDC ANXA10
VRK2 LPCAT3 TAF4B CYP2A6 RPL7 PABPC1 PKP4 ZAP70 HEATR1 FKBPL SRSF7 RPS7 SLC17A6 BPNT1 INO80B MYT1L CDH22 SGF29 ERBB4 PRG2 ENOSF1 EIF3E AUP1 PCBP1 CCL7
MGMT LILRA2 UBE2Q1 PCDHGA1 CD27 GNAT2 TRAIP TRPM8 ITIH1 PTGS2 CD160 DISC1 RPS27A RPL32 TMCO6 CYP19A1 ELN RIC3 PKDREJ ZNF221 MYH4 IK LINC02249 ACR TRAF3IP3
GPA33 PPP1R1A RABIF HSP90AA1 SCYL3 ZNF484 RPS11 PPWD1 TREH SLC67A1-AS GPR63 MYLIP ATP6V0A2 NCAN CATR1 CEACAM6 CLCA2 RPL19 ZNF550 CACNA1F RPS3A AMBN RPL38 SIGLEC8 PABPC3
ABCD2 PLCL1 SLAMF1 YTHDC1 OVOL1 CELA2B ORC2 RPS14 LORICRIN ANKRD2 GNPAT GRM2 NRTN WRN CALML5
